# nilutamide

Organism: Homo sapiens
Source: DSigDB
Evidence: approved drug, ChEMBL activity

Targets (6):
- CYP1A2 (cytochrome P450 family 1 subfamily A member 2): AC50 3162.28 nM; AC50 2511.89 nM
- CYP2C19 (cytochrome P450 family 2 subfamily C member 19): Potency 7943.3 nM; Potency 251.2 nM; Potency 125.9 nM; AC50 125.89 nM
- CYP2C9 (cytochrome P450 family 2 subfamily C member 9)
- CYP2D6 (cytochrome P450 family 2 subfamily D member 6 (gene/pseudogene))
- CYP3A4 (cytochrome P450 family 3 subfamily A member 4)
- NFE2L2 (NFE2 like bZIP transcription factor 2): Potency 54482.7 nM
